Structure: ABalaapaaa
Species: Caenorhabditis elegans
Database: Alliance of Genome Resources curated wild-type expression
Description: embryonic cell
Identifier: WBbt:0006732
Parent terms: is a embryonic cell

Genes expressed here (2):
- egl-18 (Putative transcription factor egl-18): (Nematoda Life Stage, in situ reporter) PMID:11532911
- elt-6 (Transcription factor elt-6): (Nematoda Life Stage, in situ reporter) PMID:11532911
